# Intravenous leiomyomatosis

Organism: Homo sapiens
Source: Enrichr library Rare Diseases GeneRIF Gene Lists
Set type: genes associated with a disease
Resource: https://www.ncbi.nlm.nih.gov/gene/about-generif

Genes (54):
CYP2A13, COL4A6, EBAG9, OPN3, DICER1, AMH, PTEN, UCHL1, SDHA, PRKAB1, MYH11, SDHB, ANO1, HIF1A, IGF1R, BCL2, CUL3, NR2F2, PENK, JUNB, CYP1A1, TP53, OXT, PDGFC, VEGFA,
FOS, FTH1, OXTR, NTS, CTNNB1, SHBG, INHBA, COL4A5, RGS7, FTL, COMT, SRF, SIRT1, CAV1, NPY, FH, ESR1, MYLK, NFE2L2, SDHC, EPAS1, CDKN1A, SDHD, CYP19A1, FGF2,
MED12, CYP17A1, PGR, LDHA
